# Endothelial Cell Muscle CL:0000115

Organism: Mus musculus
Source: Enrichr library Tabula Muris
Set type: marker genes of a cell type
Resource: https://tabula-muris.ds.czbiohub.org/

Genes (88):
- Cd300lg (CD300 molecule like family member G)
- Adcy4 (adenylate cyclase 4)
- Gpihbp1 (GPI-anchored HDL-binding protein 1)
- Podxl (podocalyxin-like)
- Kdr (kinase insert domain protein receptor)
- Gbp4 (guanylate binding protein 4)
- Flt1 (FMS-like tyrosine kinase 1)
- Tinagl1 (tubulointerstitial nephritis antigen-like 1)
- F11r (F11 receptor)
- Apold1 (apolipoprotein L domain containing 1)
- Slc1a1 (solute carrier family 1 (neuronal/epithelial high affinity glutamate transporter, system Xag), member 1)
- Flt4 (FMS-like tyrosine kinase 4)
- C1qtnf9 (C1q and tumor necrosis factor related protein 9)
- Fabp4 (fatty acid binding protein 4, adipocyte)
- Cldn5 (claudin 5)
- Tspan7 (tetraspanin 7)
- Emcn (endomucin)
- Aqp7 (aquaporin 7)
- Rasip1 (Ras interacting protein 1)
- Dysf (dysferlin)
- Kcna5 (potassium voltage-gated channel, shaker-related subfamily, member 5)
- B3gnt3 (UDP-GlcNAc:betaGal beta-1,3-N-acetylglucosaminyltransferase 3)
- Epas1 (endothelial PAS domain protein 1)
- Gpr4 (G protein-coupled receptor 4)
- Rnf125 (ring finger protein 125)
- Sox18 (SRY (sex determining region Y)-box 18)
- Clic5 (chloride intracellular channel 5)
- Myct1 (myc target 1)
- Rasgrf2 (RAS protein-specific guanine nucleotide-releasing factor 2)
- Mmrn2 (multimerin 2)
- Sox17 (SRY (sex determining region Y)-box 17)
- Slfn5 (schlafen 5)
- Dll4 (delta like canonical Notch ligand 4)
- Prex2 (phosphatidylinositol-3,4,5-trisphosphate-dependent Rac exchange factor 2)
- Ablim3 (actin binding LIM protein family, member 3)
- Lmo7 (LIM domain only 7)
- Ptprb (protein tyrosine phosphatase receptor type B)
- Cdh5 (cadherin 5)
- Cav2 (caveolin 2)
- Itga6 (integrin alpha 6)
- Tmem88 (transmembrane protein 88)
- Erg (ETS transcription factor)
- Esam (endothelial cell-specific adhesion molecule)
- Tcf15 (transcription factor 15)
- Eng (endoglin)
- Tie1 (tyrosine kinase with immunoglobulin-like and EGF-like domains 1)
- Nherf2 (NHERF family PDZ scaffold protein 2)
- Tspan13 (tetraspanin 13)
- Timp4 (tissue inhibitor of metalloproteinase 4)
- Cd93 (CD93 antigen)
- Nrp1 (neuropilin 1)
- Sparcl1 (SPARC-like 1)
- Arhgef15 (Rho guanine nucleotide exchange factor 15)
- Cd38 (CD38 antigen)
- Egfl7 (EGF-like domain 7)
- Lnx1 (ligand of numb-protein X 1)
- Ceacam1 (CEA cell adhesion molecule 1)
- Sema7a (sema domain, immunoglobulin domain (Ig), and GPI membrane anchor, (semaphorin) 7A)
- Aqp1 (aquaporin 1)
- Gata2 (GATA binding protein 2)
- Sox7 (SRY (sex determining region Y)-box 7)
- Mcf2l (mcf.2 transforming sequence-like)
- Id1 (inhibitor of DNA binding 1, HLH protein)
- Nos3 (nitric oxide synthase 3, endothelial cell)
- Tnfaip8l1 (tumor necrosis factor, alpha-induced protein 8-like 1)
- Shank3 (SH3 and multiple ankyrin repeat domains 3)
- Lrrc8c (leucine rich repeat containing 8 family, member C)
- Ushbp1 (USH1 protein network component harmonin binding protein 1)
- Bcl6b (B cell CLL/lymphoma 6, member B)
- Mall (mal, T cell differentiation protein-like)
- Dennd3 (DENN domain containing 3)
- Bcam (basal cell adhesion molecule)
- Icam2 (intercellular adhesion molecule 2)
- Mgll (monoglyceride lipase)
- Unc45b (unc-45 myosin chaperone B)
- Cd36 (CD36 molecule)
- Scarb1 (scavenger receptor class B, member 1)
- S1pr1 (sphingosine-1-phosphate receptor 1)
- Tm4sf1 (transmembrane 4 superfamily member 1)
- Tgm2 (transglutaminase 2, C polypeptide)
- Ecscr (endothelial cell surface expressed chemotaxis and apoptosis regulator)
- Robo4 (roundabout guidance receptor 4)
- Jam2 (junction adhesion molecule 2)
- Cyyr1 (cysteine and tyrosine-rich protein 1)
- Ccdc85a (coiled-coil domain containing 85A)
- Tnfrsf10b (tumor necrosis factor receptor superfamily, member 10b)
- Pecam1 (platelet/endothelial cell adhesion molecule 1)
- Rapgef3 (Rap guanine nucleotide exchange factor (GEF) 3)
